microRNA set: GCGGGGC
Species: Mus musculus
Database: miEAA, miRBase Seed family mature

microRNAs (1):
- mmu-miR-744-5p
